Organism: Homo sapiens
Source: Probes & Drugs

Targets (16):
- SCN11A (sodium voltage-gated channel alpha subunit 11): blocker; drug target
- SCN10A (sodium voltage-gated channel alpha subunit 10): blocker; drug target
- LMNA (lamin A/C): biochemical pActivity 4.6
- GRIN1 (glutamate ionotropic receptor NMDA type subunit 1): biochemical pActivity 4.68
- SCN2A (sodium voltage-gated channel alpha subunit 2): biochemical pActivity 4.27
- SCN4A (sodium voltage-gated channel alpha subunit 4): blocker; drug target
- SCN9A (sodium voltage-gated channel alpha subunit 9): blocker; drug target
- HPGD (15-hydroxyprostaglandin dehydrogenase): biochemical pActivity 4.7
- SCN3A (sodium voltage-gated channel alpha subunit 3): biochemical pActivity 4.27
- PGR (progesterone receptor): biochemical pActivity 5.41
- SCN5A (sodium voltage-gated channel alpha subunit 5): blocker; drug target
- SCN1A (sodium voltage-gated channel alpha subunit 1): biochemical pActivity 4.27
- SCN8A (sodium voltage-gated channel alpha subunit 8): blocker; drug target
- SCN7A (sodium voltage-gated channel alpha subunit 7): blocker; drug target
- GAA (alpha glucosidase): biochemical pActivity 5.4
- MAPT (microtubule associated protein tau): biochemical pActivity 5.05

Compound: PRILOCAINE
